Pure Erythroid Leukemia
Homo sapiens, Harmonizome dataset DisGeNET Gene-Disease Associations

Link: https://www.disgenet.org/browser/0/1/0/C4520841
Set type: disease
Association: gene-disease associations curated from genetic association studies
Measurement: genetic association by data aggregation from genome-wide association and other genetic association studies

Genes (13):
ABL1, CDKN1B, CIB1, CTNNB1, FANCB, HGF, LTA4H, MSC, MYC, PDLIM7, SMUG1, STAT3, TP53
